Organism: Caenorhabditis elegans
Source: Gene Ontology annotations
Aspect: biological process
Evidence codes: IEA electronic annotation

Genes annotated directly (1):
- goa-1 (Guanine nucleotide-binding protein G(o) subunit alpha): involved in, IEA

Further genes annotated to more specific terms (93):
- unc-94 (Tropomodulin)
- bub-3 (Mitotic checkpoint protein bub-3)
- pqm-1 (Zinc finger transcription factor pqm-1)
- san-1 (BUB1 N-terminal domain-containing protein)
- mtp-18 (Mitochondrial fission process protein 1)
- spc-1 (Spectrin alpha chain)
- atx-2 (Ataxin-2 homolog;Sm domain-containing protein)
- ndk-1 (Nucleoside diphosphate kinase)
- unc-119 (Protein unc-119)
- rpm-1 (E3 ubiquitin-protein ligase rpm-1)
- cul-1 (Cullin-1)
- fsn-1 (F-box/SPRY domain-containing protein 1)
- clec-38 (C-type lectin domain-containing protein 38)
- gon-1 (A disintegrin and metalloproteinase with thrombospondin motifs gon-1;Peptidase M12B domain-containing protein)
- viln-1 (HP domain-containing protein)
- swan-1 (WD_REPEATS_REGION domain-containing protein)
- abl-1 (F-actin binding domain-containing protein;Tyrosine-protein kinase;Tyrosine-protein kinase abl-1)
- mig-2 (Ras-related C3 botulinum toxin substrate 1;Signal recognition particle protein)
- sds-22 (Protein phosphatase 1 regulatory subunit SDS22 homolog)
- R02D3.8 (Exonuclease domain-containing protein)
- vhp-1 (Tyrosine-protein phosphatase vhp-1;protein-tyrosine-phosphatase)
- spdl-1 (Spindly-like protein spdl-1)
- lin-23 (F-box domain-containing protein;F-box/WD repeat-containing protein lin-23)
- mei-1 (Meiotic spindle formation protein mei-1)
- cap-2 (F-actin-capping protein subunit beta)
- sop-2 (Polycomb protein sop-2;SAM domain-containing protein)
- glo-4 (X-linked retinitis pigmentosa GTPase regulator homolog)
- efa-6 (Exchange factor for Arf-6)
- unc-5 (Netrin receptor unc-5)
- zyg-8 (Serine/threonine-protein kinase zyg-8)
- ddi-1 (Protein DDI1 homolog 1)
- let-756 (Protein let-756)
- eri-1 (3'-5' exonuclease eri-1)
- zwl-1 (Protein zwilch homolog)
- ced-10 (Ras-related protein ced-10)
- dpy-28 (Condensin complex subunit 1)
- unc-40 (Netrin receptor unc-40)
- epg-4 (Ectopic P granules protein 4)
- klp-7 (Kinesin-like protein)
- bub-1 (Mitotic checkpoint serine/threonine-protein kinase bub-1)
- jnk-1 (Stress-activated protein kinase jnk-1)
- unc-78 (Actin-interacting protein 1)
- epg-3 (Ectopic P granules protein 3;Transmembrane protein 49)
- gsnl-1 (Gelsolin-like protein 1)
- czw-1 (Centromere/kinetochore protein zw10 homolog)
- osm-3 (Osmotic avoidance abnormal protein 3)
- pot-1 (Protection of telomeres homolog 1)
- unc-6 (Netrin unc-6)
- M02B7.2 (Exonuclease domain-containing protein)
- crn-4 (3'-5' exonuclease crn-4)
- rtel-1 (Regulator of telomere elongation helicase 1 homolog)
- ptrn-1 (Patronin (microtubule-binding protein) homolog)
- twf-2 (Twinfilin)
- lev-11 (Levamisole resistant protein 11;Tropomyosin;Tropomyosin isoforms a/b/d/f;Tropomyosin isoforms c/e)
- slt-1 (Slit homolog 1 protein)
- pot-2 (Protection of telomeres homolog 2)
- pxn-2 (Peroxidasin homolog pxn-2)
- vab-19 (ANK_REP_REGION domain-containing protein)
- cyy-1 (Cyclin-Y)
- epg-2 (Ectopic P granules protein 2)
- dmd-10 (Doublesex- and mab-3-related transcription factor dmd-10)
- dyf-5 (Serine/threonine-protein kinase dyf-5)
- ppm-2 (putative protein phosphatase 2C T23F11.1)
- met-2 (Histone-lysine N-methyltransferase met-2)
- tmd-2 (Tropomodulin)
- png-1 (Peptide-N(4)-(N-acetyl-beta-glucosaminyl)asparagine amidase)
- tac-1 (Transforming acid coiled-coil-containing protein 1)
- skr-2 (Skp1-related protein)
- skr-1 (Skp1-related protein)
- apr-1 (Adenomatous polyposis coli protein;Adenomatous polyposis coli protein-related protein 1)
- dmd-5 (Doublesex- and mab-3-related transcription factor dmd-5)
- kgb-1 (GLH-binding kinase 1)
- Y50D7A.10 (ADF-H domain-containing protein)
- sel-10 (F-box/WD repeat-containing protein sel-10)
- ppfr-1 (Serine/threonine-protein phosphatase 4 regulatory subunit 1)
- pdr-1 (E3 ubiquitin-protein ligase parkin;RBR-type E3 ubiquitin transferase;Ubiquitin-like domain-containing protein)
- ndc-80 (Kinetochore protein ndc-80)
- mtm-1 (Phosphatidylinositol-3,5-bisphosphate 3-phosphatase mtm-1)
- unc-33 (Amidohydrolase-related domain-containing protein;Protein unc-33)
- add-1 (Adducin-related protein 1;Class II aldolase/adducin N-terminal domain-containing protein)
- srgp-1 (Rho-GAP domain-containing protein)
- knl-1 (Outer kinetochore KNL1 complex subunit knl-1)
- epg-5 (Ectopic P granules protein 5)
- mtm-3 (Phosphatidylinositol-3,5-bisphosphate 3-phosphatase MTMR3)
- pch-2 (Putative pachytene checkpoint protein 2)
- ced-9 (Apoptosis regulator ced-9)
- rod-1 (Kinetochore-associated protein rod-1)
- cap-1 (F-actin-capping protein subunit alpha)
- fli-1 (Protein flightless-1 homolog)
- egl-20 (Protein Wnt)
- tat-1 (Phospholipid-transporting ATPase tat-1)
- unc-44 (AO66 ankyrin;Ankyrin-2;Trans-sialidase;UNC-44;ZU5 domain-containing protein)
- xrn-1 (5'-3' exoribonuclease 1)

GO term: negative regulation of cellular component organization
Any process that stops, prevents, or reduces the frequency, rate or extent of a process involved in the formation, arrangement of constituent parts, or disassembly of cell structures, including the plasma membrane and any external encapsulating structures such as the cell wall and cell envelope.
Identifier: GO:0051129
Synonyms: down regulation of cell organization; down-regulation of cell organization; downregulation of cell organization
Parent terms: is a negative regulation of cellular process; is a regulation of cellular component organization
Regulates: negatively regulates cellular component organization
Child terms with annotated genes: negative regulation of organelle organization (57); negative regulation of protein-containing complex assembly (22); negative regulation of cell projection organization (18); negative regulation of protein-containing complex disassembly (16); negative regulation of endocytosis (7); negative regulation of cell junction assembly (3); negative regulation of supramolecular fiber organization (27); negative regulation of vitellogenesis (1); negative regulation of t-circle formation (1); negative regulation of membrane invagination (7); negative regulation of chromatin organization (4); negative regulation of synapse organization (6)
